Organism: Aspergillus nidulans FGSC A4
Source: Gene Ontology annotations
Aspect: molecular function
Evidence codes: EXP inferred from experiment; IEA electronic annotation

Genes annotated directly (1):
- ANIA_11114 (carbon-nitrogen hydrolase family protein): enables, EXP PMID:18587571; IEA

GO term: cyanide hydratase activity
Catalysis of the reaction: formamide = H2O + hydrogen cyanide.
Identifier: GO:0030196
Parent terms: is a hydro-lyase activity
